GTPase activator activity
Nakaseomyces glabratus CBS 138, Gene Ontology annotations

Binds to and increases the activity of a GTPase, an enzyme that catalyzes the hydrolysis of GTP.

Identifier: GO:0005096
Synonyms: GAP activity
Parent terms: is a enzyme activator activity; is a GTPase regulator activity
Aspect: molecular function
Evidence codes: IEA electronic annotation

Genes annotated directly (4):
- CAGL0C04301g: contributes to, IEA
- CAGL0C05599g: enables, IEA
- CAGL0D02200g: enables, IEA
- CAGL0E03608g: contributes to, IEA
